Organism: Homo sapiens
Source: TransmiR v3, ChIP-seq

Level 1: binding at a predicted promoter (22):
hsa-mir-4503, hsa-mir-4728, hsa-mir-626, hsa-mir-4441, hsa-mir-1538, hsa-mir-7-3, hsa-mir-11401, hsa-mir-10396a, hsa-mir-3648-2, hsa-mir-340, hsa-mir-2467, hsa-mir-1289-1, hsa-mir-1302-10, hsa-mir-1302-3, hsa-mir-6859-2, hsa-mir-6835, hsa-mir-5186, hsa-mir-4793, hsa-mir-4440, hsa-mir-153-1, hsa-mir-6728, hsa-mir-12136

Level 2: binding at a promoter supported by high-throughput data (26):
hsa-mir-1253, hsa-mir-1278, hsa-mir-1292, hsa-mir-1914, hsa-mir-2909, hsa-mir-3115, hsa-mir-3680-1, hsa-mir-4485, hsa-mir-4651, hsa-mir-4668, hsa-mir-4786, hsa-mir-499a, hsa-mir-5000, hsa-mir-5001, hsa-mir-591, hsa-mir-6070, hsa-mir-636, hsa-mir-647, hsa-mir-6512, hsa-mir-6514, hsa-mir-6516, hsa-mir-6840, hsa-mir-6859-3, hsa-mir-6866, hsa-mir-7111,
hsa-mir-762

Transcription factor: ZSCAN31 (zinc finger and SCAN domain containing 31)
